post-transcriptional tethering of RNA polymerase II gene DNA at nuclear periphery
Rattus norvegicus, Gene Ontology annotations

The chromosome organization process in which the DNA sequence containing a gene transcribed by RNA polymerase II is maintained in a specific location at the nuclear periphery even after transcription has been repressed.

Identifier: GO:0000973
Synonyms: posttranscriptional tethering of RNA polymerase II gene DNA at nuclear periphery
Parent terms: is a transcription-dependent tethering of RNA polymerase II gene DNA at nuclear periphery
Aspect: biological process
Evidence codes: IBA biological aspect of ancestor

Genes annotated directly: involved in, IBA (4):
Nup98, Nup160, Nup107, Pcid2
